endoplasmic reticulum tubular network membrane organization
Gallus gallus, Gene Ontology annotations

A process that is carried out at the cellular level which results in the assembly, arrangement of constituent parts, or disassembly of the endoplasmic reticulum (ER) tubular network membrane.

Identifier: GO:1990809
Parent terms: is a endoplasmic reticulum tubular network organization; is a endoplasmic reticulum membrane organization
Aspect: biological process
Evidence codes: IBA biological aspect of ancestor; IEA electronic annotation

Genes annotated directly (3):
- ARL6IP1 (ADP ribosylation factor like GTPase 6 interacting protein 1): involved in, IBA; IEA
- ATL2 (atlastin GTPase 2): involved in, IEA
- RTN1 (reticulon 1): involved in, IBA
